GO term: regulation of DNA-templated transcription
Species: Xenopus laevis
Database: Gene Ontology annotations
Description: Any process that modulates the frequency, rate or extent of cellular DNA-templated transcription.
Identifier: GO:0006355
Synonyms: regulation of cellular transcription, DNA-dependent; regulation of transcription, DNA-dependent; regulation of transcription, DNA-templated
Parent terms: is a regulation of gene expression; is a regulation of RNA biosynthetic process
Regulates: regulates DNA-templated transcription
Child terms with annotated genes: regulation of transcription by RNA polymerase I (5); regulation of transcription by RNA polymerase II (641); regulation of transcription by RNA polymerase III (3); regulation of DNA-templated transcription elongation (20); negative regulation of DNA-templated transcription (287); positive regulation of DNA-templated transcription (354); regulation of piRNA transcription (1); regulation of lncRNA transcription (2); regulation of miRNA transcription (2); regulation of DNA-templated transcription initiation (2)
Aspect: biological process
Further genes annotated only to more specific terms: 472
Evidence codes: EXP inferred from experiment; IDA direct assay; IEA electronic annotation; IMP mutant phenotype; ISS sequence or structural similarity; NAS non-traceable author statement

Genes annotated directly (23):
- foxa1.L (forkhead box A1 L homeolog): acts upstream of or within, NAS PMID:15656969; IEA
- foxa1.S (forkhead box A1 S homeolog): acts upstream of or within, NAS PMID:15656969; IEA
- foxa4.L (forkhead box A4 L homeolog): acts upstream of or within, NAS PMID:15656969; IEA
- foxa4.S (forkhead box A4 S homeolog): acts upstream of or within, NAS PMID:15656969; IEA
- foxb1.S (forkhead box B1 S homeolog): acts upstream of or within, NAS PMID:15656969; IEA
- foxb2.S (forkhead box B2 S homeolog): acts upstream of or within, NAS PMID:15656969; IEA
- foxc2.L (forkhead box C2 L homeolog): acts upstream of or within, NAS PMID:15656969; IEA
- foxc2.S (forkhead box C2 S homeolog): acts upstream of or within, NAS PMID:15656969; IEA
- foxd2.S (forkhead box D2 S homeolog): acts upstream of or within, NAS PMID:15656969; IEA
- foxd4l1.2.L (forkhead box D4 like 1, gene 2 L homeolog): acts upstream of or within, NAS PMID:15656969; IEA
- foxd4l1.S (forkhead box D4 like 1, gene 1 S homeolog): acts upstream of or within, NAS PMID:15656969; IEA
- foxe3.L (forkhead box E3 L homeolog): acts upstream of or within, NAS PMID:15656969; IEA
- foxf1.L (forkhead box F1 L homeolog): acts upstream of or within, NAS PMID:15656969; IEA
- foxf1.S (forkhead box F1 S homeolog): acts upstream of or within, NAS PMID:15656969; IEA
- foxg1.L (forkhead box G1 L homeolog): acts upstream of or within, NAS PMID:15656969; IEA
- foxj1.L (forkhead box J1 L homeolog): acts upstream of or within, NAS PMID:15656969; EXP (has input cfap206.L) PMID:32376681; IMP (has input cfap206.L) PMID:32376681; IEA | involved in, EXP (has input cfap206.L) PMID:32376681; IMP (has input cfap206.L) PMID:32376681
- foxj1.S (forkhead box J1 S homeolog): acts upstream of or within, NAS PMID:15656969; IEA
- foxk2.L (forkhead box K2 L homeolog): acts upstream of or within, NAS PMID:15656969; IEA
- ilf3.S (interleukin enhancer binding factor 3 S homeolog): acts upstream of or within, IMP PMID:15452137
- ncoa2.S (nuclear receptor coactivator 2 S homeolog): acts upstream of or within, IMP PMID:10704837; IEA; ISS
- sox12.S (SRY-box 12 S homeolog): acts upstream of or within, NAS PMID:12890561
- terf2ip.L (TERF2 interacting protein L homeolog): acts upstream of or within, ISS; IEA
- vegt.L (vegt protein L homeolog): acts upstream of or within, IDA PMID:9012531; IEA

Genes annotated directly: acts upstream of or within, IEA (1118):
ep300.L, gbx2.2.L, rarg.S, smad3.S, rxrb.S, nfatc3.S, hif1a.S, spib.S, hes5.2.S, tbx3.S, nr2f1.L, morf4l1.S, lbh.L, rarb.L, bsx.S, hlx.L, isl2.S, elf5.S, bix1.3.S, sim1.S, hoxc5.L, gsc.S, elk4.L, mllt6.L, smad3.L,
sim2.L, otp.S, znf208.L, tbx15.L, tcf3.S, msl3.L, nfatc2.L, hoxd3.S, casz1.L, tcf3.L, dmbx1.S, hbp1.S, nkx1-1.S, emx1.S, cdx2.L, asxl1.S, hes4.L, nr2e3.S, dmrt3.S, hes5.10.S, erg.L, atf6.L, cdca7l.L, nif3l1.S, tfe3.S,
nr5a1.L, nfkb1.S, lin52.S, pou4f1.L, crebl2.S, myt1.S, lhx8.L, ventx2.L, dlx2.L, gatad1.L, cdca7l.S, hoxc13.L, foxl1.S, nr2c1.L, rela.S, msx2.S, rarg.L, stat1.L, znf41.S, hoxa11.S, znf577.S, smad4.S, qrich1l2.L, zbtb38.L, cbfa2t3.L,
smarca4.S, elf1.S, nfatc2.S, atoh7.L, nr2f6.S, pax7.S, thrb.L, evx2.L, pax2.L, hoxd11.L, ctr9.L, ctcf.S, mn1.L, cdca7e.L, sox2.L, znf81.L, nkx6-1.L, smad1.S, tcf19.S, tbx4.S, esrrg.L, pou5f3.2.L, dmrt2.L, bhlhe41.L, drgx.L,
fli1.L, rax2.L, gsc.L, cited4.L, pou3f4.L, nkx2-4.L, nkx2-3.L, arnt.L, gtf2h3.L, bix1.2.S, six1.S, znf711.S, tfap2b.L, atf2.S, atf3.L, erfl.L, setd2.L, hnf4g.L, irf8.S, irx3.L, nr1i3.L, six2.L, tp73.L, pbx1.S, jund.S,
nr3c1.S, zfp282l.S, gatad2a.S, batf3.L, tlx1.L, irx4.L, znf783.L (provisional), esrra.L, tbx18.L, hoxd10.S, lhx1.S, irf7.L, e2f6.L, hoxb4.S, hoxb7.S, KIAA1958l.L, myf6.S, foxd3.S, ovol1.L, lbh.S, nkx3-2.S, gcm1.L, myc.S, nr2c2.S, smarcc1.L,
emx1l.L, tle1.S, hoxa2.L, tfap2a.L, znf250.S, nsd1.S, elf5l.L, pou6f2.L, nfe2l2.S, foxa2.L, elk3.L, tfdp1.S, cebpg.L, cebpa.S, foxo4.S, vgll4.S, tbx22.L, notch2.S, vgll2.S, hes5.5.L, hoxd8.L, nfat5.S, bach1.L, dlx5.S, pitx3.L,
cbfa2t3.S, mycl.S, crebl2.L, bmal1.S, hes5.4.L, gata5.L, atoh7.S, taf6l.S, znf587.S, nfil3.L, pou2f2.S, meox2.L, dbx1.L, sub1.L, ewsr1.L, tfe3.L, hoxd1.L, cdca7.S, supt4h1.L, bsx.L, hoxa5.L, neurod1.L, mta2.S, tbxt.2.S, arx.S,
crx.L, drgx.S, pdx1.L, nkx2-8.L, fos.S, atxn1l.S, tfap2e.S, hoxc6.L, gata4.S, hes5.8.S, mkx.S, esr1.S, hes5.10.L, gbx2.2.S, atf6.S, sebox.L, tbx2.L, rps6ka5.L, cux2.S, otx2.S, rara.S, nkx3-3.L, nr2f6.L, hes5.L, spi1.S,
hoxa13.S, sin3b.S, mn1.S, pou2f1.L, nr2e1.S, irx2.S, tgif2.S, tfap2a.S, maff.S, hoxa1.L, tbx2.S, foxm1.S, fosb.L, etv3.S, lhx9.L, ebf2.S, notch1.S, bix1.L, smad6.S, erg.S, cdc5l.S, creb5.L, nab1.L, gata3.S, hes5.3.S,
tbx3.L, cdc5l.L, zbtb38.S, kat7.L, hoxa7.S, ppara.S, sox21.L, vegt.S, irf9.L, cebpe.L, batf.L, gsc2.S, pax3.L, gsx1.L, dlx5.L, lhx4.S, lhx5.S, crebrf.L, atf2.L, ncoa2.L, hoxc6.S, irf2.L, hira.L, myt1.L, pou5f3.L,
hoxc13.S, duxa.L, l3mbtl2.L, nr5a2.S, foxb2.L, foxn3.S, fosl1.S, tbx22.S, foxd3.L, fosl1.L, mycl.L, kmt2a.S, hoxb3.S, stat2.S, pax3.S, znf282.S, pgr.L, smad6.2.L, six2.S, gbx1.S, nfia.S, nkx6-2.S, hes4.S, sap30bp.L, creb1.L,
e2f5.L, kmt2c.S, en2.L, fli1b.S, foxe1.S, hmx3.S, foxi1.L, med31.L, arnt2.L, fli1b.L, irf9.S, hes6.S, ncoa1.L, barhl2.L, ep300.S, isl1.S, rfx7.L, pax6.S, not.S, hoxc11.S, xbp1.L, setd7.L, ppard.S, hes5.3.L, foxj3.S,
vgll4l.S, mafa.S, bmal1.L, foxn1.S, emsy.S, six1.L, taf15.L, pwp1.S, mitf.S, vsx1.L, recql5.L, e2f8.L, creb3l4.L, atf4.L, pitx1.L, cebpb.S, phox2b.L, taf15.S, tp73.S, pou4f2.S, ets1.L, pou4f4.S, hesx1.L, dmbx1.L, atf5.2.S,
tfap2c.L, elk1.L, dlx4.L, tcf19.L, znf71.L, nelfe.L, six4.S, ncoa1.S, nr1h2.S, hoxc10.S, nfil3l.S, nr1i2.L, sin3a.L, ventx3.2.L, hoxa9.S, tfap2e.L, foxn4.L, nrl.S, foxj1.2.S, nelfe.S, hhex.S, otx1.S, fos.L, hoxb7.L, gata5.S,
shox2.L, sall3.S, nr6a1.S, evx1.S, foxd1.S, nfatc1.L, ago2.S, e2f5.S, asxl3.L, hnf4g.S, irf4.S, alx4.L, nfe2l1.S, crem.S, hnf4a.S, jund.2.S, e2f6.S, hoxc10.L, msx1.L, gatad2b.S, stat6.S, zkscan8.S, vgll3.L, hey1.S, foxo4.L,
hoxd10.L, tle5.L, yeats2.L, ewsr1.S, runx3.L, znf587.L, alx1.S, patz1.L, hes5.5.S, atf6b.L, tfec.L, znf670.S, smarcc2.S, mrgbp.L, ebf3.S, lhx2.L, hoxc12.L, smad2.L, hes5.S, foxo1.L, cited1.L, smarca4.L, hoxb6.S, foxd4l1.L, cbfa2t2.S,
mix1.S, nkx3-3.S, dlx2.S, dmrt1.S, gata3.L, hmx3.L, znf177.S, pou2f3.S, e2f1.S, foxi3.S, foxe3.S, dmrta1.L, mycbp.L, ventx1.L, arid2.L, pbx2.S, hoxa9.L, nr1d2.L, tp63.L, stat6.L, meis1.S, maf.L, smad6.L, mnx1.L, smarcc2.L,
crem.L, hoxa10.L, hoxa1.S, cited4.S, irx5.L, gbx2.L, batf.S, hhex.L, elk3.S, pou3f1.L, yeats4.S, helt.L, smad10.S, smarca2.S, en2.S, tle4.S, nr4a1.S, foxj3.L, hey2.L, mafa.L, nfil3l.L, rax.L, asxl3.S, sall3.L, nr3c2.L,
foxi3.L, nfyb.L, cdca7.L, pknox1.S, thra.S, mterf3.S, dmrt3.L, nfkb1.L, smad2.S, meis3.S, zfx.L, fosb.S, hoxd9.S, barx1.S, irf6.S, hes7.L, atf1.S, lhx2.S, epas1.L, mitf.L, irx4.S, foxo6.S, foxp1.S, nkx2-5.S, hoxd3.L,
foxr1.L, rfx4.S, neurod2.S, ikzf2.L, bix1.S, neurod2.L, dlx3.S, rfx5.S, nr1h5.S, hes6.L, nr3c2.S, rax2.S, dmrt1.L, ikzf2.S, pax8.S, lhx4.L, hoxd9.L, creb3l1.S, zfp282l.L, irf6.2.L, rfx1.L, ebf3.L, creb3l2.S, nfib.L, pknox1.L,
e2f3.S, dbx1.S, lhx5.L, esr-5.L, mta2.L, rax.S, hoxc3.L, barx2.L, gatad2a.L, tfeb.S, atf7.L, smad1.L, e2f4.S, barhl1.S, hoxc4.L, nfe2l1.L, maff.L, vax1.S, coe3l.L, nr1h5.L, atf1.L, irf10.L, hsf2.2.L, myf5.L, lhx9.S,
pou4f2.L, smad10.L, myrf.L, dlx4.S, e2f7.L, nr2f2.L, jun.S, en1.S, cdx1.S, foxp2.L, znf577.L, ctcf.L, evx1.L, hbp1.L, hif1a.L, sfmbt1.S, gsx2.S, tle2.L, runx1.S, mbtd1.L, vsx1.S, nr4a2.S, foxh1.L, tfap2b.S, esrrgr.L,
znf684.S, fosl2.S, atxn1.S, nfix.S, irf5.L, nr6a1.L, kat6a.S, pknox2.L, kat2a.S, prrx2.L, hsf1.S, dmrta2.L, otx1.L, stat3.2.L, ddit3.L, etv2.S, mycn.S, elf5.L, zmynd8.S, rorb.L, foxn3.L, phox2b.S, rorb.2.L, nkx6-3.S, ebf1.S,
pitx2.S, rfx3.S, tbx1.S, hlf.S, phox2a.S, pknox2.S, tgif2.L, arid2.S, elf2.L, hoxd13.S, foxq1.S, junb.S, hes1.S, etv4.L, gcm2.S, foxp1.L, foxe1.L, rxra.S, not.L, rfx1.S, myf5.S, foxd2.L, hsf2.L, gata6.L, cnot2.S,
pdx1.S, ventx1.2.L, l3mbtl3.S, lmx1b.L, gsx2.L, wt1.S, nkx2-1.L, nr2e1.L, znf711.L, pax7.L, bix1.3.L, e2f4.L, hoxb8.L, gata6.S, relb.L, msx1.S, mnx1.S, etv6.L, foxo3.S, sap30bp.S, hes6.2.L, arnt.S, esrrg.S, crx.S, clock.S,
rarb.S, dlx6.S, myb.S, ahr.S, cnot3.S, alx4.S, en1.L, barhl2.S, foxn2.S, maf.S, alx1.L, pax6.L, sox14.L, e2f3.L, neurod4.L, tlx3.L, eomes.L, esr2.L, nr1h4.L, dmrt2.S, fus.S, pax8.L, jun.L, khsrp.S, scmh1.S,
kdm5b.S, elf3.S, esr1.L, vdr.S, neurod6.L, myog.L, runx1t1.L, nfe2.L, nkx2-2.S, prrx1.L, irx5.S, vsx2.L, mga.L, fubp1.S, znf665l.L, ahr.L, hmga2.S, crebrf.S, ctr9.S, foxp2.S, atf7.S, sox1.L, emx1.L, irx1.S, nr3c1.L,
sub1.S, tbx18.S, cited2.L, dmrta1.S, hoxd1.S, creb3l2.L, trps1.S, hnrnpk.L, nr1d2.S, cnot3.L, nfat5.L, nkx1-2.S, gbx2.S, pou5f3.3.L, runx2.L, spic.S, hsf4.S, hoxb2.S, vgll4l.L, rfx2.S, prox1.L, stat2.L, pbx3.L, rorc.L, cdx1.L,
mta1.S, vgll1.L, tbx5.S, nfe2l2.L, npas2.L, pgr.S, pou4f4.L, spib.L, hoxd13.L, foxo1.S, foxc1.S, spdef.S, hes6.2.S, zkscan8.L, sox3.S, pou2f2.L, hoxa10.S, hes1.L, foxi3.2.L, cebpa.L, myc.L, ago2.L, elf1.L, arx.L, nr2c1.S,
tbx4.L, irx2.L, rxra.L, sim1.L, hoxa3.S, kat5.L, mixer.L, foxq1.L, mafb.L, rsf1.S, ventx1.2.S, foxl1.L, ikzf4.S, gabpa.S, notch2.L, emx1l.S, foxp4.S, atf4.S, cdx4.L, atf3.S, foxf2.S, hoxa13.L, irf3.L, med15.L, mkx.L,
hoxb9.S, tp63.S, cdx4.S, MGC115716.S, gata1.S, tbxt.S, med15.S, vdr.L, elk1.S, vgll4.L, irf1.S, dlx6.L, mybbp1a.L, notch1.L, nr1i2.S, pou6f1.L, sap130.L, nfyb.S, rora.L, stat1.S, ventx1.S, e2f1.L, esrra.S, gabpa.L, irf1.L,
cebpg.S, ebf2.L, hnf4a.L, smad9.L, mycn.L, pou3f2.L, kdm1a.L, zfhx3.L, pou2f1.S, jund.L, tsg101.L, tbx21.L, ventx2.2.S, hoxc3.S, nr1h2.L, notch3.L, tle5.S, sfmbt2.S, pax1.S, kmt2a.L, smad4.L, tgif1.S, nkx3-2.L, nr4a2.L, hlf.L,
hoxb1.S, elk4.S, rere.S, foxa2.S, mybl1.S, bhlhe41.S, hoxc9.S, ventx2.S, creb3l1.L, creb3l4.S, barx1.L, eomes.S, mixer.S, tfdp1.L, irf3.S, tead2.S, vgll1.S, dmrta2.S, hoxb6.L, nr1d1.L, foxh1.2.L, znf143.L, gcm2.L, hoxa3.L, nfe2l3.S,
hoxa2.S, nkx6-3.L, runx1.L, pou2f3.L, pou5f3.S, pou3f3.S, olig2.L, rfx3.L, etv2.L, thibz.L, nr2f1.S, msx2.L, arnt2.S, gata4.L, nkx1-1.L, mybl1.L, kat2b.S, foxi1.S, lin52.L, pparg.L, nr2f5.S, fli1.S, sbno2.S, foxk2.S, nsd3.L,
sin3a.S, hoxc9.L, neurod1.S, cebpd.S, etv1.S, ets2.L, mafg.L, hoxc12.S, sox3.L, scml2.L, xicof6.1l.L, mta1.L, nkx6-2.L, erfl.S, cebpb.L, ets2.S, meis3.L, lrrfip2.L, nab1.S, zfhx3.S, stat5b.S, rfx7.S, dbp.S, znf250.L, bach2.S,
etv3.L, foxj2.S, nfil3.S, smad7.S, asxl1.L, elf2.S, sbno2.L, lhx3.S, hoxc11.L, ahrr.L, stat3.L, creb1.S, rbpj.S, sin3b.L, hoxc4.S, hoxb1.L, nkx1-2.L, junb.L, cebpd.L, hoxa7.L, fosl2.L, foxp3.L, ventx2.2.L, cux2.L, rel.L,
nkx2-4.S, hmga2.L, pbx1.L, epas1.S, runx1t1.S, znf397.L, tp53.L, myod1.S, ccar1.S, erf.S, meox2.S, foxi3.2.S, hoxb5.S, sfmbt1.L, nr4a1.L, nfatc3.L, nfkb2.L, hnrnpk.S, hey1.L, hsf4.L, wt1.L, nkx3-1.L, foxj1.2.L, thra.L, hes7.2.L,
irx3.S, morf4l1.L, emx2.S, pbx3.S, hes3.L, znf84l.L, hoxa5.S, crebbp.L, sfmbt2.L, cebpe.S, lmx1a.L, sox14.S, pbx2.L, gsx1.S, tp53bp1.L, mycbp.S, hnf4b.S, spi1.L, ets1.S, tead1.S, tbxt.L, tlx3.S, hmx2.S, ehf.S, irf5.S,
rfx6.L, nkx2-3.S, hivep3.L, ar.L, batf3.S, mllt10.L, emx2.L, nfkb2.S, lhx1.L, tfdp2.S, creb5.S, prrx2.S, hes5.2.L, hes7.2.S, foxo3.L, hoxd4.L, hivep3.S, crebbp.S, barhl1.L, nfe2.S, vgll2.L, sap130.S, scml2.S, mllt10.S, tgif1.L,
etv6.S, cbfa2t2.L, irf8.L, hoxb8.S, vax1.L, khsrp.L, runx3.S, rela.L, znf665l.S, sox21.S, atxn1.L, otx2.L, dlx3.L, casz1.S, otp.L, foxj2.L, foxb1.L, mafk.L, sox1.S, hes5.4.S, thibz.S, nkx2-2.L, rel.S, nrl.L, lhx3.L,
dbx2.L, tef.S, foxl2.L, tbx1.L, lhx8.S, hlx.S, cux1.L, rbpj.L, rxrb.L, znf282.L, nfya.S, hoxd8.S, pou5f3.2.S, pou4f3.L, patz1.S, rora.S, tead2.L, elf3.L, foxd1.L, nfatc4.S, tbx20.L, relb.S, prrx1.S, nfe2l3.L, pou5f3.3.S,
ncoa3.S, ppara.L, nkx2-6.S, scmh1.L, cux1.S, gcm1.S, sbno1.S, hira.S, ventx3.2.S, lmx1b.S, vax2.S, nkx3-1.S, atf6b.S, cdx2.S, foxi2.S, zfx.S, smarca2.L, smad7.L, zfhx2.L, foxn2.L, nkx2-5.L, creb3.S, lmx1a.S, meis2.L, stat4.L,
gata2.L, foxl2.S, foxi2.L, smad9.S, pou3f2.S, bach2.L, rfx4.L, rara.L, trps1.L, irf2.S, bhlhe40.S, thrb.S, yeats4.L, pax5.S, irx1.L, neurod4.S, rxrg.L, znf81.S, myog.S, nfatc4.L, vax2.L, sim2.S, myf6.L, nfatc1.S, rfx2.L,
atxn1l.L, tbx5.L, clock.L, lbx1.S, mix1.L, fubp1.L, nkx2-6.L, hesx1.S, isl2.L, e2f7.S, hnf4b.L, nr2f2.S, pax9.L, ccar1.L, myod1.L, znf684.L, foxo6.L, gata1.L

Genes annotated directly: acts upstream of or within, ISS (5):
- mier1.L (mesoderm induction early response 1, transcriptional regulator L homeolog)
- egr1.L (early growth response 1 L homeolog)
- egr1.S (early growth response 1 S homeolog)
- ptf1a.L (pancreas associated transcription factor 1a L homeolog)
- spty2d1.S (SPT2 chromatin protein domain containing 1 S homeolog)

Genes annotated directly: acts upstream of or within, IEA; ISS (5):
- foxc1.L (forkhead box C1 L homeolog)
- mafb.S (v-maf avian musculoaponeurotic fibrosarcoma oncogene homolog B S homeolog)
- lbx1.L (ladybird homeobox 1 L homeolog)
- pax5.L (paired box 5 L homeolog)
- foxn4.S (forkhead box N4 S homeolog)
